PMC8329233-41598 2021 95122 MOESM17 ESM.xlsx-Horizontal Down-Gene
Homo sapiens, Enrichr library Rummagene signatures

Study: PMC8329233
Set type: gene sets mined from supplementary tables of open-access papers
Resource: https://rummagene.com/

Labelled down (19):
- ONECUT1 (one cut homeobox 1)
- CALB1 (calbindin 1)
- CNTNAP2 (contactin associated protein 2)
- TNR (tenascin R)
- ONECUT2 (one cut homeobox 2)
- PCDH11Y (protocadherin 11 Y-linked)
- SEPTIN4 (septin 4)
- LNP1 (leukemia NUP98 fusion partner 1)
- SLC4A3 (solute carrier family 4 member 3)
- CACNG3 (calcium voltage-gated channel auxiliary subunit gamma 3)
- GFRA2 (GDNF family receptor alpha 2)
- PVALB (parvalbumin)
- PCDH11X (protocadherin 11 X-linked)
- C1QL1 (complement C1q like 1)
- B3GAT2 (beta-1,3-glucuronyltransferase 2)
- ANK2 (ankyrin 2)
- RORB (RAR related orphan receptor B)
- CXXC5 (CXXC finger protein 5)
- NRSN1 (neurensin 1)
